male external genitalia
Mus musculus, Alliance of Genome Resources curated wild-type expression

Identifier: EMAPA:30977
Parent terms: is a external genitalia; part of male reproductive system
Child terms with annotated genes: genital tubercle of male (311); penis (367); scrotal fold (3); scrotal swelling (26)
Aspect: anatomical structure
Further genes annotated only to more specific terms: 600

Genes expressed here (37):
- Ar (androgen receptor): (TS24, immunohistochemistry) PMID:15843416
- Atp1b1 (ATPase, Na+/K+ transporting, beta 1 polypeptide): (TS23, RNA in situ)
- Cdh17 (cadherin 17): (TS23, RNA in situ)
- Cebpa (CCAAT/enhancer binding protein alpha): (TS23, RNA in situ)
- Crip2 (cysteine rich protein 2): (TS23, RNA in situ)
- Dgkk (diacylglycerol kinase kappa): (TS28, RT-PCR) PMID:26162297
- Dsg2 (desmoglein 2): (TS23, RNA in situ)
- Elf3 (E74-like factor 3): (TS23, RNA in situ)
- Gata2 (GATA binding protein 2): (TS23, RNA in situ)
- Gata3 (GATA binding protein 3): (TS23, RNA in situ)
- Hoxb13 (homeobox B13): (TS23, RNA in situ)
- Krt14 (keratin 14): (TS24, immunohistochemistry) PMID:15843416
- Lbx2 (ladybird homeobox 2): (TS21, RNA in situ) PMID:11386758
- Lcor (ligand dependent nuclear receptor corepressor): (TS23, RNA in situ)
- Lhx4 (LIM homeobox protein 4): (TS23, RNA in situ)
- Mamld1 (mastermind-like domain containing 1): (TS20, RNA in situ) PMID:17086185
- Meis1 (Meis homeobox 1): (TS23, RNA in situ)
- Mrps17 (mitochondrial ribosomal protein S17): (TS23, RNA in situ)
- Muc15 (mucin 15): (TS23, RNA in situ)
- Myl9 (myosin, light polypeptide 9, regulatory): (TS23, RNA in situ)
- Ndrg2 (N-myc downstream regulated gene 2): (TS23, RNA in situ)
- Nr3c1 (nuclear receptor subfamily 3, group C, member 1): (TS23, RNA in situ)
- Pax9 (paired box 9): (TS23, RNA in situ)
- Pitx2 (paired-like homeodomain transcription factor 2): (TS23, RNA in situ)
- Plekhh1 (pleckstrin homology, MyTH4 and FERM domain containing H1): (TS23, RNA in situ)
- Rtn2 (reticulon 2 (Z-band associated protein)): (TS23, RNA in situ)
- Rtn4 (reticulon 4): (TS23, RNA in situ)
- Satb1 (special AT-rich sequence binding protein 1): (TS23, RNA in situ)
- Six6 (sine oculis-related homeobox 6): (TS23, RNA in situ)
- Slc14a1 (solute carrier family 14 (urea transporter), member 1): (TS23, RNA in situ)
- Sqstm1 (sequestosome 1): (TS23, RNA in situ)
- Srd5a2 (steroid 5 alpha-reductase 2): (TS24, immunohistochemistry) PMID:35613877
- Tcf7 (transcription factor 7, T cell specific): (TS23, RNA in situ)
- Tspan12 (tetraspanin 12): (TS23, RNA in situ)
- Upk3a (uroplakin 3A): (TS23, RNA in situ)
- Upk3bl (uroplakin 3B-like): (TS23, RNA in situ)
- Usf1 (upstream transcription factor 1): (TS23, RNA in situ)
